# Hypertrophied muscle fibers

Organism: Homo sapiens
Source: Human Phenotype Ontology gene annotations

The presence of an increased amount of muscle fibers with an increased diameter. This feature can be ascertained by microscopic examination of a muscle biopsy sample. Together with fiber size variation and atrophied muscle fibers, and hypertrophied muscle fibers are commonly found in myopathies.

Genes with this phenotype in their diseases (2):
- RYR1 (ryanodine receptor 1): Congenital multicore myopathy with external ophthalmoplegia (ORPHA:98905, frequent)
- TTN (titin): Hereditary myopathy with early respiratory failure (ORPHA:178464, occasional)

Identifier: HP:0100293
Synonyms: Muscle fiber hypertrophy; Muscle fibre hypertrophy
Parent terms: is a Abnormal muscle fiber morphology
